Organism: Xenopus laevis
Source: Alliance of Genome Resources disease annotations
Evidence codes: IEA electronic annotation

Associated genes (42):
- apc.L (adenomatous polyposis coli L homeolog): implicated via orthology, IEA based on APC (Hsa)
- apc.S (adenomatous polyposis coli S homeolog): implicated via orthology, IEA based on APC (Hsa)
- erbb3.L (erb-b2 receptor tyrosine kinase 3 L homeolog): implicated via orthology, IEA based on ERBB3 (Hsa)
- erbb3.S (erb-b2 receptor tyrosine kinase 3 S homeolog): implicated via orthology, IEA based on ERBB3 (Hsa)
- ercc2.L (excision repair cross-complementation group 2 L homeolog): implicated via orthology, IEA based on ERCC2 (Hsa)
- faslg.L (Fas ligand L homeolog): marker via orthology, IEA based on FASLG (Hsa)
- faslg.S (Fas ligand S homeolog): marker via orthology, IEA based on FASLG (Hsa)
- fgf2.L (fibroblast growth factor 2 L homeolog): marker via orthology, IEA based on FGF2 (Hsa)
- fgf2.S (fibroblast growth factor 2 S homeolog): marker via orthology, IEA based on FGF2 (Hsa)
- fscn1.L (fascin actin-bundling protein 1 L homeolog): marker via orthology, IEA based on FSCN1 (Hsa)
- fscn1.S (fascin actin-bundling protein 1 S homeolog): marker via orthology, IEA based on FSCN1 (Hsa)
- gstp1.L (glutathione S-transferase pi 1 L homeolog): implicated via orthology, IEA based on GSTP1 (Hsa)
- hgf.L (hepatocyte growth factor L homeolog): implicated via orthology, IEA based on HGF (Hsa)
- hgf.S (hepatocyte growth factor S homeolog): implicated via orthology, IEA based on HGF (Hsa)
- il1b.L (interleukin 1 beta L homeolog): implicated via orthology, IEA based on IL1B (Hsa)
- il1b.S (interleukin 1 beta S homeolog): implicated via orthology, IEA based on IL1B (Hsa)
- il4r.L (interleukin 4 receptor L homeolog): marker via orthology, IEA based on IL4R (Hsa)
- il4r.S (interleukin 4 receptor S homeolog): marker via orthology, IEA based on IL4R (Hsa)
- met.L (MET proto-oncogene, receptor tyrosine kinase L homeolog): marker via orthology, IEA based on MET (Hsa)
- met.S (MET proto-oncogene, receptor tyrosine kinase S homeolog): marker via orthology, IEA based on MET (Hsa)
- mgmt.L (O-6-methylguanine-DNA methyltransferase L homeolog): implicated via orthology, IEA based on MGMT (Hsa) | marker via orthology, IEA based on MGMT (Hsa)
- mgmt.S (O-6-methylguanine-DNA methyltransferase S homeolog): marker via orthology, IEA based on MGMT (Hsa) | implicated via orthology, IEA based on MGMT (Hsa)
- mmp2.S (matrix metallopeptidase 2 S homeolog): marker via orthology, IEA based on MMP2 (Hsa)
- muc2.L (mucin 2, oligomeric mucus/gel-forming L homeolog): marker via orthology, IEA based on MUC2 (Hsa)
- muc4.L (mucin 4, cell surface associated L homeolog): marker via orthology, IEA based on MUC4 (Hsa)
- muc4.S (mucin 4, cell surface associated S homeolog): marker via orthology, IEA based on MUC4 (Hsa)
- muc5ac.L (mucin 5AC, oligomeric mucus/gel-forming L homeolog): marker via orthology, IEA based on MUC5AC (Hsa)
- muc5ac.S (mucin 5AC, oligomeric mucus/gel-forming S homeolog): marker via orthology, IEA based on MUC5AC (Hsa)
- muc6.L (mucin 6, oligomeric mucus/gel-forming L homeolog): marker via orthology, IEA based on MUC6 (Hsa)
- ncam1.L (neural cell adhesion molecule 1 L homeolog): marker via orthology, IEA based on NCAM1 (Hsa)
- ncam1.S (neural cell adhesion molecule 1 S homeolog): marker via orthology, IEA based on NCAM1 (Hsa)
- nos2.L (nitric oxide synthase 2 L homeolog): marker via orthology, IEA based on NOS2 (Hsa)
- nos2.S (nitric oxide synthase 2 S homeolog): marker via orthology, IEA based on NOS2 (Hsa)
- ogg1.L (8-oxoguanine DNA glycosylase L homeolog): implicated via orthology, IEA based on OGG1 (Hsa)
- ptgs2.L (prostaglandin-endoperoxide synthase 2 L homeolog): marker via orthology, IEA based on PTGS2 (Hsa) | implicated via orthology, IEA based on PTGS2 (Hsa)
- ptgs2.S (prostaglandin-endoperoxide synthase 2S homeolog): marker via orthology, IEA based on PTGS2 (Hsa) | implicated via orthology, IEA based on PTGS2 (Hsa)
- runx3.L (RUNX family transcription factor 3 L homeolog): implicated via orthology, IEA based on RUNX3 (Hsa)
- runx3.S (RUNX family transcription factor 3 S homeolog): implicated via orthology, IEA based on RUNX3 (Hsa)
- tgfb1.L (transforming growth factor beta 1 L homeolog): implicated via orthology, IEA based on TGFB1 (Hsa)
- tgfb1.S (transforming growth factor beta 1 S homeolog): implicated via orthology, IEA based on TGFB1 (Hsa)
- thbs1.L (thrombospondin 1 L homeolog): marker via orthology, IEA based on THBS1 (Hsa)
- thbs1.S (thrombospondin 1 S homeolog): marker via orthology, IEA based on THBS1 (Hsa)

Further genes annotated to more specific terms (73):
- antxr1.S (ANTXR cell adhesion molecule 1 S homeolog)
- smad10.L (SMAD family member 10 L homeolog)
- ubr5.S (ubiquitin protein ligase E3 component n-recognin 5 S homeolog)
- bub1b.L (BUB1B, mitotic checkpoint serine/threonine kinase L homeolog)
- gpx3.S (glutathione peroxidase 3 S homeolog)
- cckar.S (cholecystokinin A receptor S homeolog)
- actr3.L (ARP3 actin-related protein 3 homolog L homeolog)
- il10.L (interleukin 10 L homeolog)
- antxr1.L (ANTXR cell adhesion molecule 1 L homeolog)
- cckar.L (1.L)
- xrcc1.S (X-ray repair complementing defective repair in Chinese hamster cells 1 S homeolog)
- abo.4.L (ABO, alpha 1-3-N-acetylgalactosaminyltransferase and alpha 1-3-galactosyltransferase gene 4 L homeolog)
- apob.S (apolipoprotein B S homeolog)
- axin2l.S (axin 2 like S homeolog)
- smad10.S (SMAD family member 10 S homeolog)
- gstm1.S (glutathione S-transferase mu 1 S homeolog)
- lrp1b.S (LDL receptor related protein 1B S homeolog)
- apoe.S (apolipoprotein E S homeolog)
- ace.L (angiotensin I converting enzyme L homeolog)
- apob.L (apolipoprotein B L homeolog)
- tert.L (telomerase reverse transcriptase L homeolog)
- tymp.L (thymidine phosphorylase L homeolog)
- smad4.S (SMAD family member 4 S homeolog)
- keap1.S (kelch like ECH associated protein 1 S homeolog)
- xrcc1.L (X-ray repair complementing defective repair in Chinese hamster cells 1 L homeolog)
- cdk1.L (cyclin-dependent kinase 1 L homeolog)
- gli1.L (GLI family zinc finger 1 L homeolog)
- abop.L
- ddr2.S (discoidin domain receptor tyrosine kinase 2 S homeolog)
- cfl1.L (cofilin 1 (non-muscle) L homeolog)
- abo.2.L (ABO, alpha 1-3-N-acetylgalactosaminyltransferase and alpha 1-3-galactosyltransferase gene 2 L homeolog)
- dpyd.L (dihydropyrimidine dehydrogenase L homeolog)
- apoe.L (apolipoprotein E L homeolog)
- tgfa.S (transforming growth factor alpha S homeolog)
- ddr2.L (discoidin domain receptor tyrosine kinase 2 L homeolog)
- cftr.S (cystic fibrosis transmembrane conductance regulator S homeolog)
- clptm1l.S (CLPTM1-like S homeolog)
- rictor.S (RPTOR independent companion of MTOR, complex 2 S homeolog)
- cftr.L (cystic fibrosis transmembrane conductance regulator L homeolog)
- gpx3.L (glutathione peroxidase 3 L homeolog)
- tgfa.L (transforming growth factor alpha L homeolog)
- tjp1.S (tight junction protein 1 S homeolog)
- cfl1.S (cofilin 1 (non-muscle) S homeolog)
- cyp17a1.L (cytochrome P450 family 17 subfamily A member 1 L homeolog)
- calr.L (calreticulin homeolog L)
- ptch1.S (patched 1 S homeolog)
- calr.S (calreticulin homeolog S)
- pot1.L (protection of telomeres 1 L homeolog)
- lrp1b.L (LDL receptor related protein 1B L homeolog)
- axin2l.L (axin 2 like L homeolog)
- ubr5.L (ubiquitin protein ligase E3 component n-recognin 5 L homeolog)
- junb.L (jun B proto-oncogene L homeolog)
- rbp4.L (retinol binding protein 4 L homeolog)
- il10.S (interleukin 10 S homeolog)
- gli1.S (GLI family zinc finger 1 S homeolog)
- junb.S (jun B proto-oncogene S homeolog)
- ifitm1.S (interferon induced transmembrane protein 1 S homeolog)
- ptch1.L (patched 1 L homeolog)
- rac1.L (Rac family small GTPase 1 L homeolog)
- cyp1a1.S (cytochrome P450 family 1 subfamily A member 1 S homeolog)
- abo.3.L (ABO, alpha 1-3-N-acetylgalactosaminyltransferase and alpha 1-3-galactosyltransferase gene 3 L homeolog)
- cyp1a1.L (cytochrome P450 family 1 subfamily A member 1 L homeolog)
- egf.L (epidermal growth factor L homeolog)
- rbp4.S (retinol binding protein 4 S homeolog)
- ifitm1.L (interferon induced transmembrane protein 1 L homeolog)
- rictor.L (RPTOR independent companion of MTOR, complex 2 L homeolog)
- mtus1.L (microtubule associated scaffold protein 1 L homeolog)
- actr3.S (ARP3 actin-related protein 3 homolog S homeolog)
- ddr2l.S (discoidin domain receptor tyrosine kinase 2 like S homeolog)
- cdk1.S (cyclin-dependent kinase 1 S homeolog)
- keap1.L (kelch like ECH associated protein 1 L homeolog)
- smad4.L (SMAD family member 4 L homeolog)
- mtus1.S (microtubule associated scaffold protein 1 S homeolog)

Disease: gallbladder disease
A gastrointestinal system disease that is located in the gallbladder.
Identifier: DOID:0060262
Synonyms: gall bladder disease; Gall Bladder Diseases; gallbladder diseases
Parent terms: is a biliary tract disease
Child terms with annotated genes: cholelithiasis (12); opisthorchiasis (2); Gallbladder Neoplasms (66); Gallbladder Disease 1 (1)
